cell pole
Dictyostelium discoideum, Gene Ontology annotations

Either of two different areas at opposite ends of an axis of a cell.

Identifier: GO:0060187
Parent terms: is a cellular anatomical structure
Child terms with annotated genes: cell tip (2)
Aspect: cellular component
Evidence codes: IDA direct assay; IEA electronic annotation; IMP mutant phenotype

Genes annotated directly (31):
- act1 (hypothetical protein): located in, IDA (existence overlaps cytokinesis) PMID:20530573; IEA
- act10 (hypothetical protein): located in, IDA (existence overlaps cytokinesis) PMID:20530573; IEA
- act11 (hypothetical protein): located in, IDA (existence overlaps cytokinesis) PMID:20530573; IEA
- act12 (hypothetical protein): located in, IDA (existence overlaps cytokinesis) PMID:20530573; IEA
- act13 (hypothetical protein): located in, IDA (existence overlaps cytokinesis) PMID:20530573; IEA
- act14 (hypothetical protein): located in, IDA (existence overlaps cytokinesis) PMID:20530573; IEA
- act15 (hypothetical protein): located in, IDA (existence overlaps cytokinesis) PMID:20530573; IEA
- act16 (hypothetical protein): located in, IDA (existence overlaps cytokinesis) PMID:20530573; IEA
- act17 (hypothetical protein): located in, IEA
- act19 (hypothetical protein): located in, IDA (existence overlaps cytokinesis) PMID:20530573; IEA
- act2 (hypothetical protein): located in, IDA (existence overlaps cytokinesis) PMID:20530573; IEA
- act20 (hypothetical protein): located in, IDA (existence overlaps cytokinesis) PMID:20530573; IEA
- act21 (hypothetical protein): located in, IDA (existence overlaps cytokinesis) PMID:20530573; IEA
- act22 (hypothetical protein): located in, IDA (existence overlaps cytokinesis) PMID:20530573; IEA
- act24 (hypothetical protein): located in, IEA
- act3 (hypothetical protein): located in, IDA (existence overlaps cytokinesis) PMID:20530573; IEA
- act4 (hypothetical protein): located in, IDA (existence overlaps cytokinesis) PMID:20530573; IEA
- act5 (hypothetical protein): located in, IDA (existence overlaps cytokinesis) PMID:20530573; IEA
- act6 (hypothetical protein): located in, IDA (existence overlaps cytokinesis) PMID:20530573; IEA
- act7 (hypothetical protein): located in, IDA (existence overlaps cytokinesis) PMID:20530573; IEA
- act8 (hypothetical protein): located in, IDA (existence overlaps cytokinesis) PMID:20530573; IEA
- act9 (hypothetical protein): located in, IDA (existence overlaps cytokinesis) PMID:20530573; IEA
- arpC (actin related protein 3): located in, IDA (existence starts and ends during mitotic cytokinesis) PMID:11807934
- corA (WD-40 repeat-containing protein): located in, IDA PMID:22809629
- DAip1 (WD40 repeat-containing protein): located in, IDA PMID:10427097
- DDB_G0272368 (hypothetical protein): colocalizes with, IDA PMID:22809629
- DDB_G0281803 (SAP DNA-binding domain-containing protein): located in, IMP (existence overlaps chemotaxis to folate) PMID:23616924
- fia (actin domain-containing protein): located in, IEA
- hspc300 (component of SCAR regulatory complex): located in, IDA (existence overlaps cytokinesis) PMID:20530573
- rapA (Ras GTPase): is active in, IDA (existence starts and ends during mitotic anaphase) PMID:25298405
- scrA (hypothetical protein): located in, IDA (existence overlaps cytokinesis) PMID:20530573

Further genes annotated to more specific terms (1):
pten
